GO term: sialic acid transport
Species: Gallus gallus
Database: Gene Ontology annotations
Description: The directed movement of sialic acid into, out of or within a cell, or between cells, by means of some agent such as a transporter or pore.
Identifier: GO:0015739
Parent terms: is a carboxylic acid transport
Aspect: biological process
Evidence codes: IBA biological aspect of ancestor

Genes annotated directly (1):
- SLC17A5 (solute carrier family 17 member 5): involved in, IBA
